Gene set: regulation of translational initiation (GO:0006446)
Species: Danio rerio
Database: FishEnrichr library GO Biological Process 2018
Set type: genes annotated to a Gene Ontology biological process

Genes (17):
eif4ebp2, paip1, mif4gda, gle1, dazl, mif4gdb, eif4ebp3l, impact, gra, rps6kb1b, eif4ebp1, polr2g, polr2d, ybx1, ctif, eif4ebp3, rps6kb1a
